Transcription factor: DOT1L (DOT1 like histone lysine methyltransferase)
Species: Homo sapiens
Database: ChEA3, GTEx co-expression library
Content: the 300 genes whose expression follows the factor's most closely across GTEx samples

Co-expressed genes (300):
NUP188, GGA1, FBRS, PPM1G, RBMXL2, LRWD1, WDR62, TBL2, WDR87, LINC01206, DNAH8, YBX2, DNAAF8, TTC21A, DMRTB1, ADAD2, PRRC2A, NUP210L, AGBL5, PHF7, HSF5, ZNF541, SRRT, PCSK4, ACRBP,
SRRM2-AS1, DDX4, KDM4D, SHCBP1L, FKBP6, TESMIN, KRT18P55, CCDC157, EXD1, KCTD19, TCAM1P, HDGFL1, STK31, PHKG2, ZPBP2, MRGBP, ACR, CATSPERG, C1orf167, CCDC87, TUBB4B, RNF17, RSPH6A, AURKC, COX6B2,
TUBA3C, BAG6, FAM186B, STAG3, DRC5, HORMAD2, TKTL2, LEF1-AS1, SYNGR4, RUVBL2, ZPBP, DRC10, PRR22, SPATA22, LRRC36, MOV10L1, IFT122, LINC00837, TEX14, PABPC3, MAEL, CCDC158, LINC02901, ATXN2L, PFN4,
POM121L2, DMRTC2, C16orf96, SYCE3, REXO5, KASH5, RNF32, KIF24, C1orf94, ADAM2, TMEM225B, SLC9B1, RPL10L, ODF2, C9orf43, IZUMO4, BOLL, EID3, MAJIN, MYADML, MARCHF11, MED26, SPDYA, ZMYND10, DDX39A,
GLB1L, NUTM1, SLC25A3P1, SPATA33, C1orf56, AXDND1, FNDC11, C5orf47, COX8C, C16orf95, CCDC42, MROH2B, KDM5B, GGN, HSF2BP, SOX30, TMPRSS12, ATP8B3, PRPS1L1, ADAM30, IL13, KRABD1, ZNF473, ZFAND4, LINC00567,
TERB1, RBM46, PSMA8, SLC25A31, SLCO6A1, SPINK2, TULP2, DNHD1, PAPOLB, MEIOC, CCER1, CATSPERD, LINC00661, RIBC2, SPACA1, RNF113B, CCDC136, BRDT, CHCT1, PRKACG, CAPN11, SPACA4, MARCHF10, GTSF1, DRC7,
FBXO24, C16orf90, USP42, SEPTIN12, PKMYT1, SLC6A16, CFAP184, DSCR8, LDHC, CATSPERE, DPY19L2P2, LINC01606, DEUP1, ROPN1, TTLL13, CCHCR1, DNAJC5G, PIWIL1, MYCBPAP, MORC2-AS1, SAYSD1, CALR3, RAB11FIP5, GARIN5B, ASZ1,
PPP3R2, REC114, USP29, KIF2C, TSGA10, ADAM18, TPD52L3, SPATA31F1, MFSD6L, NUP214, VRK3, CCDC150, ANKMY1, NR6A1, LRRIQ3, ZNRF4, ADAM29, EFCAB5, TCP10L3, GPR137, STKLD1, PCYT2, ERICH6, STPG3, SPATA31D1,
SYCP3, FAM221B, PAOX, TERB2, SPATA31G1, SPATA16, SENP1, LINC01015, ACTL7B, IQUB, EFCAB6, CFAP99, PDHA2, IHO1, CCDC172, LCA5L, CCDC116, SPATA8, FBXW5, CCT6B, HORMAD1, ALKBH7, TEX30, ACRV1, ACTL10,
ATP8B5P, TUBG1, KLHL10, BTG4, GK2, DBF4, CNTD1, DDI1, ADAD1, BOD1L2, OR2H1, DUSP15, LINC00930, FAR2P1, PRSS54, DYDC1, CETN1, DDX20, FTMT, ADAM32, FAM217A, LINC00905, CMTM2, CPA5, POTEC,
C11orf65, TDRD5, SMC1B, LINC01191, FOXN4, TCP11, NUP155, CCDC185, DCAF4L2, CATSPERT, ZC2HC1C, TEKT3, TBATA, ABHD1, PROCA1, AKAP3, MCHR2-AS1, ROPN1L, MMEL1, MEIOB, CCDC62, TSACC, GAPDHS, TTC29, RBAKDN,
IRGC, CT62, LINC02367, PIH1D2, PPP1R2B, KIF4B, CCDC110, FAM225A, DNM1P46, FAM170A, CFAP206, CATSPERZ, TTLL10, SPMAP2, FER1L5, LINC01815, TSPYL6, ANKRD7, LYZL4, TEX38, PRR19, CCDC27, SPAG5, WBP2NL, PRR30
